microRNA set: GO0001539 ciliary or flagellar motility
Species: Homo sapiens
Database: miEAA, miRWalk GO mature

microRNAs (10):
- hsa-miR-124-3p
- hsa-miR-128-3p
- hsa-miR-148b-3p
- hsa-miR-181a-5p
- hsa-miR-192-5p
- hsa-miR-19b-1-5p
- hsa-miR-215-5p
- hsa-miR-221-3p
- hsa-miR-222-3p
- hsa-miR-335-5p
